Organism: Canis lupus familiaris
Source: Gene Ontology annotations
Aspect: biological process
Evidence codes: IEA electronic annotation

Genes annotated directly (1):
- ATP6AP2 (ATPase H+ transporting accessory protein 2): involved in, IEA

GO term: rostrocaudal neural tube patterning
The process in which the neural tube is divided into specific regions along the rostrocaudal axis.
Identifier: GO:0021903
Parent terms: is a anterior/posterior pattern specification; part of neural tube patterning
